# Massive Osteolyses

Organism: Homo sapiens
Source: Enrichr library DisGeNET
Set type: genes associated with a disease
Resource: https://www.disgenet.org

Genes (18):
ABCG5, ABCG8, ADRA2A, APOB, APOE, APRT, BTD, CDHR5, G6PC1, GAA, GCA, GNAS, GYG1, HNF1A, IL6ST, LRPAP1, PHKA2, PYGL
